Organism: Homo sapiens
Source: Harmonizome dataset GO Biological Process Annotations 2015
Set type: biological process

Genes (69):
- RAB39B (RAB39B, member RAS oncogene family)
- RAB40A (RAB40A, member RAS oncogene family)
- RAB40B (RAB40B, member RAS oncogene family)
- RAB4B (RAB4B, member RAS oncogene family)
- RAB6B (RAB6B, member RAS oncogene family)
- RAB8B (RAB8B, member RAS oncogene family)
- RAB5A (RAB5A, member RAS oncogene family)
- RAB38 (RAB38, member RAS oncogene family)
- RAB8A (RAB8A, member RAS oncogene family)
- RAB35 (RAB35, member RAS oncogene family)
- RAB33B (RAB33B, member RAS oncogene family)
- RAB6A (RAB6A, member RAS oncogene family)
- RAB10 (RAB10, member RAS oncogene family)
- RAB33A (RAB33A, member RAS oncogene family)
- RAB1B (RAB1B, member RAS oncogene family)
- RAB27B (RAB27B, member RAS oncogene family)
- GDI1 (GDP dissociation inhibitor 1)
- RAB15 (RAB15, member RAS oncogene family)
- RAB12 (RAB12, member RAS oncogene family)
- IFT27 (intraflagellar transport 27)
- DNAJC27 (DnaJ heat shock protein family (Hsp40) member C27)
- RAB2B (RAB2B, member RAS oncogene family)
- RAB34 (RAB34, member RAS oncogene family)
- RAB37 (RAB37, member RAS oncogene family)
- RAB41 (RAB41, member RAS oncogene family)
- RAB18 (RAB18, member RAS oncogene family)
- RAB2A (RAB2A, member RAS oncogene family)
- RAB39A (RAB39A, member RAS oncogene family)
- RAB11A (RAB11A, member RAS oncogene family)
- RAB40C (RAB40C, member RAS oncogene family)
- RAB30 (RAB30, member RAS oncogene family)
- RAB40AL (RAB40A like)
- RAB5B (RAB5B, member RAS oncogene family)
- RAB1A (RAB1A, member RAS oncogene family)
- RAB3C (RAB3C, member RAS oncogene family)
- RAB32 (RAB32, member RAS oncogene family)
- RAB26 (RAB26, member RAS oncogene family)
- RASEF (RAS and EF-hand domain containing)
- RAB20 (RAB20, member RAS oncogene family)
- RAB6C (RAB6C, member RAS oncogene family)
- LMTK1 (lemur tail kinase 1)
- RAB23 (RAB23, member RAS oncogene family)
- RAB14 (RAB14, member RAS oncogene family)
- RABL3 (RAB, member of RAS oncogene family like 3)
- RAB9B (RAB9B, member RAS oncogene family)
- RAB25 (RAB25, member RAS oncogene family)
- RAB11B (RAB11B, member RAS oncogene family)
- RAB29 (RAB29, member RAS oncogene family)
- IFT22 (intraflagellar transport 22)
- RAB22A (RAB22A, member RAS oncogene family)
- RAB31 (RAB31, member RAS oncogene family)
- RAB43 (RAB43, member RAS oncogene family)
- RAB24 (RAB24, member RAS oncogene family)
- RAB27A (RAB27A, member RAS oncogene family)
- RAB3A (RAB3A, member RAS oncogene family)
- RAB9A (RAB9A, member RAS oncogene family)
- RABL2B (RAB, member of RAS oncogene family like 2B)
- RAB42 (RAB42, member RAS oncogene family)
- RAB3B (RAB3B, member RAS oncogene family)
- RAB21 (RAB21, member RAS oncogene family)
- RABL2A (RAB, member of RAS oncogene family like 2A)
- RAB3D (RAB3D, member RAS oncogene family)
- RAB13 (RAB13, member RAS oncogene family)
- RAB17 (RAB17, member RAS oncogene family)
- RAB4A (RAB4A, member RAS oncogene family)
- RAB19 (RAB19, member RAS oncogene family)
- RAB7A (RAB7A, member RAS oncogene family)
- RAB5C (RAB5C, member RAS oncogene family)
- RAB36 (RAB36, member RAS oncogene family)

Gene set: rab protein signal transduction
A series of molecular signals within the cell that are mediated by a member of the Rab family of proteins switching to a GTP-bound active state. (Gene Ontology, GO_0032482)
Link: http://amigo.geneontology.org/amigo/term/GO:0032482
